# postsynaptic recycling endosome membrane (GO:0098944)

Organism: Mus musculus
Source: miEAA, GO Annotations indirect mature

microRNAs (6):
- mmu-miR-1943-5p
- mmu-miR-26a-5p
- mmu-miR-340-5p
- mmu-miR-451a
- mmu-miR-692
- mmu-miR-7b-5p
